# Myotube:Muscle

Organism: Homo sapiens
Source: Enrichr library CellMarker Augmented 2021
Set type: marker genes of a cell type
Resource: http://biocc.hrbmu.edu.cn/CellMarker/

Genes (93):
- MYL11 (myosin light chain 11)
- DHRS7C (dehydrogenase/reductase 7C)
- MYL2 (myosin light chain 2)
- CHRNG (cholinergic receptor nicotinic gamma subunit)
- XIRP1 (xin actin binding repeat containing 1)
- SRL (sarcalumenin)
- FITM1 (fat storage inducing transmembrane protein 1)
- TNNC2 (troponin C2, fast skeletal type)
- RPL7P3 (ribosomal protein L7 pseudogene 3)
- MYH2 (myosin heavy chain 2)
- MYOG (myogenin)
- RCSD1 (RCSD domain containing 1)
- SLN (sarcolipin)
- MYBPH (myosin binding protein H)
- TNNT3 (troponin T3, fast skeletal type)
- SMPX (small muscle protein X-linked)
- PPP1R3A (protein phosphatase 1 regulatory subunit 3A)
- KCNA7 (potassium voltage-gated channel subfamily A member 7)
- KLHL41 (kelch like family member 41)
- MYBPC2 (myosin binding protein C2)
- AVIL (advillin)
- UNC45B (unc-45 myosin chaperone B)
- ENO3 (enolase 3)
- ASB15 (ankyrin repeat and SOCS box containing 15)
- LMOD2 (leiomodin 2)
- ATP1B4 (ATPase Na+/K+ transporting family member beta 4)
- MYOZ2 (myozenin 2)
- SSH2 (slingshot protein phosphatase 2)
- MYOM3 (myomesin 3)
- AMY2B (amylase alpha 2B)
- STAC3 (SH3 and cysteine rich domain 3)
- MYL1 (myosin light chain 1)
- MYOD1 (myogenic differentiation 1)
- MYOM1 (myomesin 1)
- FBXO40 (F-box protein 40)
- MSS51 (MSS51 mitochondrial translational activator)
- SGCA (sarcoglycan alpha)
- ASB5 (ankyrin repeat and SOCS box containing 5)
- TTN (titin)
- KBTBD13 (kelch repeat and BTB domain containing 13)
- TECRL (trans-2,3-enoyl-CoA reductase like)
- ASB10 (ankyrin repeat and SOCS box containing 10)
- MYH1 (myosin heavy chain 1)
- LRRC39 (leucine rich repeat containing 39)
- KLHL30 (kelch like family member 30)
- MYF6 (myogenic factor 6)
- MYF5 (myogenic factor 5)
- CCDC141 (coiled-coil domain containing 141)
- MYH3 (myosin heavy chain 3)
- MYO18B (myosin XVIIIB)
- SRPK3 (SRSF protein kinase 3)
- SLC2A5 (solute carrier family 2 member 5)
- CHRNA1 (cholinergic receptor nicotinic alpha 1 subunit)
- CAPN3 (calpain 3)
- ZNF333 (zinc finger protein 333)
- CACNA1S (calcium voltage-gated channel subunit alpha1 S)
- SMTNL1 (smoothelin like 1)
- MYH7 (myosin heavy chain 7)
- COX6A2 (cytochrome c oxidase subunit 6A2)
- LDB3 (LIM domain binding 3)
- TXLNB (taxilin beta)
- APOBEC2 (apolipoprotein B mRNA editing enzyme catalytic subunit 2)
- AGBL1 (AGBL carboxypeptidase 1)
- VGLL2 (vestigial like family member 2)
- RAPSN (receptor associated protein of the synapse)
- MYH8 (myosin heavy chain 8)
- CASQ1 (calsequestrin 1)
- PYGM (glycogen phosphorylase, muscle associated)
- CHRND (cholinergic receptor nicotinic delta subunit)
- CASQ2 (calsequestrin 2)
- MYH7B (myosin heavy chain 7B)
- MEF2C (myocyte enhancer factor 2C)
- RPL3L (ribosomal protein L3 like)
- NEB (nebulin)
- ABRA (actin binding Rho activating protein)
- ZNF106 (zinc finger protein 106)
- CACNG1 (calcium voltage-gated channel auxiliary subunit gamma 1)
- CKM (creatine kinase, M-type)
- PRKAG3 (protein kinase AMP-activated non-catalytic subunit gamma 3)
- ART1 (ADP-ribosyltransferase 1)
- TNNI2 (troponin I2, fast skeletal type)
- CAV3 (caveolin 3)
- C10orf71 (chromosome 10 open reading frame 71)
- SYNPO2L (synaptopodin 2 like)
- MYH6 (myosin heavy chain 6)
- CSRP3 (cysteine and glycine rich protein 3)
- LMOD3 (leiomodin 3)
- XIRP2 (xin actin binding repeat containing 2)
- TRIM72 (tripartite motif containing 72)
- KLHL40 (kelch like family member 40)
- KY (kyphoscoliosis peptidase)
- LRRC30 (leucine rich repeat containing 30)
- SMYD1 (SET and MYND domain containing 1)
